GO term: malate dehydrogenase activity
Species: Mus musculus
Database: Gene Ontology annotations
Description: Catalysis of the reversible conversion of pyruvate or oxaloacetate to malate.
Identifier: GO:0016615
Parent terms: is a oxidoreductase activity, acting on CH-OH group of donors
Child terms with annotated genes: malic enzyme activity (3); L-malate dehydrogenase (NAD+) activity (3); L-malate dehydrogenase (NADP+) activity (1)
Aspect: molecular function
Evidence codes: IEA electronic annotation; ISA sequence alignment; ISO sequence orthology

Genes annotated directly (4):
- Mdh2 (malate dehydrogenase 2, NAD (mitochondrial)): enables, IEA; ISO; ISA PMID:15809022
- Mdh1 (malate dehydrogenase 1, NAD (soluble)): enables, IEA; ISO
- Mdh1b (malate dehydrogenase 1B, NAD (soluble)): enables, IEA
- Lipf (lipase F, gastric type): enables, IEA

Further genes annotated to more specific terms (3):
- Me1 (malic enzyme 1, NADP(+)-dependent, cytosolic)
- Me2 (malic enzyme 2, NAD(+)-dependent, mitochondrial)
- Me3 (malic enzyme 3, NADP(+)-dependent, mitochondrial)
